# SPI1 (Spi-1 proto-oncogene) (part 8 of 15)

Organism: Homo sapiens
Source: GTRD 20.06
Method: at least one ChIP-seq meta-cluster of the factor in the promoter, -1000 to +100 bp from the transcription start site

Bound genes, continued:
ENSG00000269476, ENSG00000269483, ENSG00000269505, ENSG00000269514, ENSG00000269516, ENSG00000269519, ENSG00000269533, ENSG00000269540, ENSG00000269546, ENSG00000269549, ENSG00000269552, ENSG00000269565, ENSG00000269580, ENSG00000269584, ENSG00000269588, ENSG00000269590, ENSG00000269637, ENSG00000269646, ENSG00000269680, ENSG00000269711, ENSG00000269737, ENSG00000269749, ENSG00000269755, ENSG00000269763, ENSG00000269776,
ENSG00000269786, ENSG00000269800, ENSG00000269806, ENSG00000269839, ENSG00000269842, ENSG00000269859, ENSG00000269896, ENSG00000269921, ENSG00000269945, ENSG00000269954, ENSG00000269961, ENSG00000269966, ENSG00000269968, ENSG00000269978, ENSG00000269998, ENSG00000270008, ENSG00000270024, ENSG00000270067, ENSG00000270069, ENSG00000270084, ENSG00000270111, ENSG00000270136, ENSG00000270149, ENSG00000270166, ENSG00000270177,
ENSG00000270189, ENSG00000270202, ENSG00000270204, ENSG00000270244, ENSG00000270248, ENSG00000270249, ENSG00000270252, ENSG00000270257, ENSG00000270269, ENSG00000270281, ENSG00000270282, ENSG00000270287, ENSG00000270296, ENSG00000270299, ENSG00000270313, ENSG00000270316, ENSG00000270317, ENSG00000270321, ENSG00000270322, ENSG00000270330, ENSG00000270332, ENSG00000270342, ENSG00000270344, ENSG00000270347, ENSG00000270354,
ENSG00000270367, ENSG00000270371, ENSG00000270385, ENSG00000270405, ENSG00000270409, ENSG00000270412, ENSG00000270419, ENSG00000270421, ENSG00000270422, ENSG00000270427, ENSG00000270433, ENSG00000270435, ENSG00000270437, ENSG00000270440, ENSG00000270477, ENSG00000270488, ENSG00000270491, ENSG00000270504, ENSG00000270506, ENSG00000270512, ENSG00000270513, ENSG00000270532, ENSG00000270541, ENSG00000270562, ENSG00000270575,
ENSG00000270578, ENSG00000270587, ENSG00000270588, ENSG00000270591, ENSG00000270593, ENSG00000270604, ENSG00000270607, ENSG00000270610, ENSG00000270618, ENSG00000270620, ENSG00000270632, ENSG00000270652, ENSG00000270654, ENSG00000270655, ENSG00000270664, ENSG00000270673, ENSG00000270682, ENSG00000270685, ENSG00000270690, ENSG00000270694, ENSG00000270695, ENSG00000270699, ENSG00000270702, ENSG00000270705, ENSG00000270706,
ENSG00000270708, ENSG00000270711, ENSG00000270712, ENSG00000270714, ENSG00000270719, ENSG00000270726, ENSG00000270729, ENSG00000270739, ENSG00000270748, ENSG00000270753, ENSG00000270759, ENSG00000270761, ENSG00000270764, ENSG00000270766, ENSG00000270775, ENSG00000270776, ENSG00000270781, ENSG00000270790, ENSG00000270797, ENSG00000270799, ENSG00000270811, ENSG00000270826, ENSG00000270830, ENSG00000270839, ENSG00000270842,
ENSG00000270846, ENSG00000270850, ENSG00000270852, ENSG00000270856, ENSG00000270868, ENSG00000270870, ENSG00000270872, ENSG00000270874, ENSG00000270876, ENSG00000270889, ENSG00000270890, ENSG00000270893, ENSG00000270896, ENSG00000270897, ENSG00000270902, ENSG00000270917, ENSG00000270926, ENSG00000270945, ENSG00000270954, ENSG00000270966, ENSG00000270969, ENSG00000270975, ENSG00000270976, ENSG00000270977, ENSG00000270980,
ENSG00000270982, ENSG00000270992, ENSG00000270993, ENSG00000270996, ENSG00000271002, ENSG00000271013, ENSG00000271018, ENSG00000271025, ENSG00000271040, ENSG00000271042, ENSG00000271048, ENSG00000271057, ENSG00000271064, ENSG00000271071, ENSG00000271086, ENSG00000271088, ENSG00000271099, ENSG00000271100, ENSG00000271105, ENSG00000271109, ENSG00000271114, ENSG00000271115, ENSG00000271118, ENSG00000271119, ENSG00000271128,
ENSG00000271129, ENSG00000271138, ENSG00000271149, ENSG00000271159, ENSG00000271163, ENSG00000271180, ENSG00000271181, ENSG00000271190, ENSG00000271195, ENSG00000271198, ENSG00000271200, ENSG00000271202, ENSG00000271215, ENSG00000271216, ENSG00000271220, ENSG00000271222, ENSG00000271232, ENSG00000271238, ENSG00000271248, ENSG00000271250, ENSG00000271251, ENSG00000271253, ENSG00000271266, ENSG00000271269, ENSG00000271275,
ENSG00000271278, ENSG00000271284, ENSG00000271290, ENSG00000271291, ENSG00000271298, ENSG00000271315, ENSG00000271318, ENSG00000271333, ENSG00000271335, ENSG00000271338, ENSG00000271343, ENSG00000271349, ENSG00000271350, ENSG00000271357, ENSG00000271361, ENSG00000271362, ENSG00000271370, ENSG00000271377, ENSG00000271380, ENSG00000271395, ENSG00000271397, ENSG00000271402, ENSG00000271412, ENSG00000271414, ENSG00000271418,
ENSG00000271429, ENSG00000271443, ENSG00000271455, ENSG00000271456, ENSG00000271474, ENSG00000271477, ENSG00000271482, ENSG00000271483, ENSG00000271484, ENSG00000271495, ENSG00000271498, ENSG00000271519, ENSG00000271525, ENSG00000271536, ENSG00000271538, ENSG00000271544, ENSG00000271547, ENSG00000271558, ENSG00000271560, ENSG00000271565, ENSG00000271569, ENSG00000271573, ENSG00000271576, ENSG00000271581, ENSG00000271598,
ENSG00000271600, ENSG00000271606, ENSG00000271611, ENSG00000271616, ENSG00000271618, ENSG00000271621, ENSG00000271631, ENSG00000271650, ENSG00000271654, ENSG00000271656, ENSG00000271667, ENSG00000271680, ENSG00000271698, ENSG00000271707, ENSG00000271711, ENSG00000271714, ENSG00000271727, ENSG00000271741, ENSG00000271749, ENSG00000271758, ENSG00000271779, ENSG00000271784, ENSG00000271810, ENSG00000271849, ENSG00000271853,
ENSG00000271855, ENSG00000271857, ENSG00000271874, ENSG00000271880, ENSG00000271888, ENSG00000271889, ENSG00000271890, ENSG00000271918, ENSG00000271919, ENSG00000271938, ENSG00000271949, ENSG00000271970, ENSG00000271980, ENSG00000271985, ENSG00000271991, ENSG00000272053, ENSG00000272057, ENSG00000272068, ENSG00000272081, ENSG00000272086, ENSG00000272104, ENSG00000272139, ENSG00000272145, ENSG00000272146, ENSG00000272154,
ENSG00000272160, ENSG00000272162, ENSG00000272164, ENSG00000272166, ENSG00000272170, ENSG00000272172, ENSG00000272180, ENSG00000272192, ENSG00000272195, ENSG00000272205, ENSG00000272250, ENSG00000272259, ENSG00000272269, ENSG00000272273, ENSG00000272277, ENSG00000272282, ENSG00000272298, ENSG00000272305, ENSG00000272319, ENSG00000272356, ENSG00000272374, ENSG00000272383, ENSG00000272384, ENSG00000272387, ENSG00000272400,
ENSG00000272407, ENSG00000272410, ENSG00000272438, ENSG00000272442, ENSG00000272446, ENSG00000272455, ENSG00000272459, ENSG00000272476, ENSG00000272502, ENSG00000272523, ENSG00000272524, ENSG00000272525, ENSG00000272556, ENSG00000272562, ENSG00000272617, ENSG00000272639, ENSG00000272645, ENSG00000272647, ENSG00000272657, ENSG00000272662, ENSG00000272663, ENSG00000272677, ENSG00000272693, ENSG00000272694, ENSG00000272714,
ENSG00000272721, ENSG00000272724, ENSG00000272734, ENSG00000272741, ENSG00000272752, ENSG00000272762, ENSG00000272772, ENSG00000272800, ENSG00000272801, ENSG00000272815, ENSG00000272822, ENSG00000272853, ENSG00000272865, ENSG00000272869, ENSG00000272884, ENSG00000272888, ENSG00000272894, ENSG00000272896, ENSG00000272897, ENSG00000272911, ENSG00000272916, ENSG00000272917, ENSG00000272921, ENSG00000272931, ENSG00000272933,
ENSG00000272967, ENSG00000272969, ENSG00000272980, ENSG00000272989, ENSG00000272994, ENSG00000273004, ENSG00000273007, ENSG00000273015, ENSG00000273018, ENSG00000273025, ENSG00000273047, ENSG00000273049, ENSG00000273062, ENSG00000273084, ENSG00000273088, ENSG00000273106, ENSG00000273112, ENSG00000273129, ENSG00000273137, ENSG00000273151, ENSG00000273154, ENSG00000273155, ENSG00000273167, ENSG00000273179, ENSG00000273184,
ENSG00000273189, ENSG00000273217, ENSG00000273234, ENSG00000273249, ENSG00000273257, ENSG00000273259, ENSG00000273269, ENSG00000273270, ENSG00000273272, ENSG00000273291, ENSG00000273297, ENSG00000273299, ENSG00000273331, ENSG00000273340, ENSG00000273341, ENSG00000273345, ENSG00000273356, ENSG00000273373, ENSG00000273407, ENSG00000273432, ENSG00000273433, ENSG00000273444, ENSG00000273472, ENSG00000273485, ENSG00000273537,
ENSG00000273541, ENSG00000273570, ENSG00000273571, ENSG00000273596, ENSG00000273618, ENSG00000273623, ENSG00000273634, ENSG00000273637, ENSG00000273654, ENSG00000273658, ENSG00000273674, ENSG00000273677, ENSG00000273712, ENSG00000273719, ENSG00000273721, ENSG00000273724, ENSG00000273734, ENSG00000273736, ENSG00000273750, ENSG00000273763, ENSG00000273767, ENSG00000273782, ENSG00000273784, ENSG00000273796, ENSG00000273812,
ENSG00000273860, ENSG00000273885, ENSG00000273904, ENSG00000273908, ENSG00000273933, ENSG00000273948, ENSG00000273961, ENSG00000273974, ENSG00000273998, ENSG00000274004, ENSG00000274051, ENSG00000274055, ENSG00000274064, ENSG00000274086, ENSG00000274114, ENSG00000274121, ENSG00000274150, ENSG00000274154, ENSG00000274167, ENSG00000274170, ENSG00000274173, ENSG00000274197, ENSG00000274199, ENSG00000274212, ENSG00000274225,
ENSG00000274235, ENSG00000274242, ENSG00000274245, ENSG00000274259, ENSG00000274265, ENSG00000274269, ENSG00000274310, ENSG00000274321, ENSG00000274322, ENSG00000274326, ENSG00000274328, ENSG00000274330, ENSG00000274342, ENSG00000274346, ENSG00000274347, ENSG00000274356, ENSG00000274365, ENSG00000274381, ENSG00000274409, ENSG00000274414, ENSG00000274430, ENSG00000274468, ENSG00000274491, ENSG00000274500, ENSG00000274520,
ENSG00000274549, ENSG00000274562, ENSG00000274594, ENSG00000274601, ENSG00000274605, ENSG00000274637, ENSG00000274647, ENSG00000274664, ENSG00000274680, ENSG00000274691, ENSG00000274702, ENSG00000274717, ENSG00000274740, ENSG00000274748, ENSG00000274760, ENSG00000274775, ENSG00000274777, ENSG00000274798, ENSG00000274813, ENSG00000274819, ENSG00000274823, ENSG00000274827, ENSG00000274835, ENSG00000274836, ENSG00000274844,
ENSG00000274855, ENSG00000274874, ENSG00000274878, ENSG00000274884, ENSG00000274892, ENSG00000274903, ENSG00000274915, ENSG00000274922, ENSG00000274930, ENSG00000274934, ENSG00000274944, ENSG00000274949, ENSG00000274973, ENSG00000274977, ENSG00000275011, ENSG00000275015, ENSG00000275017, ENSG00000275029, ENSG00000275033, ENSG00000275038, ENSG00000275054, ENSG00000275069, ENSG00000275103, ENSG00000275106, ENSG00000275134,
ENSG00000275138, ENSG00000275146, ENSG00000275161, ENSG00000275163, ENSG00000275198, ENSG00000275206, ENSG00000275210, ENSG00000275234, ENSG00000275254, ENSG00000275294, ENSG00000275307, ENSG00000275312, ENSG00000275315, ENSG00000275339, ENSG00000275348, ENSG00000275361, ENSG00000275372, ENSG00000275381, ENSG00000275386, ENSG00000275395, ENSG00000275400, ENSG00000275406, ENSG00000275414, ENSG00000275419, ENSG00000275437,
ENSG00000275468, ENSG00000275502, ENSG00000275515, ENSG00000275527, ENSG00000275559, ENSG00000275585, ENSG00000275589, ENSG00000275609, ENSG00000275613, ENSG00000275625, ENSG00000275630, ENSG00000275634, ENSG00000275645, ENSG00000275646, ENSG00000275673, ENSG00000275674, ENSG00000275675, ENSG00000275688, ENSG00000275693, ENSG00000275784, ENSG00000275785, ENSG00000275787, ENSG00000275800, ENSG00000275801, ENSG00000275811,
ENSG00000275823, ENSG00000275834, ENSG00000275856, ENSG00000275871, ENSG00000275906, ENSG00000275908, ENSG00000275915, ENSG00000275939, ENSG00000275942, ENSG00000275944, ENSG00000275945, ENSG00000275948, ENSG00000275956, ENSG00000275958, ENSG00000275981, ENSG00000276015, ENSG00000276019, ENSG00000276048, ENSG00000276058, ENSG00000276064, ENSG00000276067, ENSG00000276074, ENSG00000276087, ENSG00000276089, ENSG00000276100,
ENSG00000276105, ENSG00000276109, ENSG00000276116, ENSG00000276140, ENSG00000276141, ENSG00000276156, ENSG00000276179, ENSG00000276185, ENSG00000276189, ENSG00000276206, ENSG00000276208, ENSG00000276210, ENSG00000276229, ENSG00000276233, ENSG00000276298, ENSG00000276302, ENSG00000276304, ENSG00000276309, ENSG00000276362, ENSG00000276397, ENSG00000276413, ENSG00000276418, ENSG00000276428, ENSG00000276470, ENSG00000276486,
ENSG00000276494, ENSG00000276496, ENSG00000276521, ENSG00000276528, ENSG00000276535, ENSG00000276556, ENSG00000276563, ENSG00000276570, ENSG00000276576, ENSG00000276578, ENSG00000276586, ENSG00000276609, ENSG00000276627, ENSG00000276664, ENSG00000276670, ENSG00000276673, ENSG00000276678, ENSG00000276680, ENSG00000276706, ENSG00000276718, ENSG00000276771, ENSG00000276784, ENSG00000276805, ENSG00000276828, ENSG00000276841,
ENSG00000276884, ENSG00000276897, ENSG00000276929, ENSG00000276945, ENSG00000276949, ENSG00000276960, ENSG00000276965, ENSG00000276972, ENSG00000276991, ENSG00000276992, ENSG00000277013, ENSG00000277035, ENSG00000277041, ENSG00000277072, ENSG00000277108, ENSG00000277119, ENSG00000277124, ENSG00000277129, ENSG00000277142, ENSG00000277143, ENSG00000277146, ENSG00000277162, ENSG00000277188, ENSG00000277192, ENSG00000277269,
ENSG00000277311, ENSG00000277320, ENSG00000277324, ENSG00000277327, ENSG00000277357, ENSG00000277406, ENSG00000277422, ENSG00000277427, ENSG00000277444, ENSG00000277447, ENSG00000277460, ENSG00000277465, ENSG00000277469, ENSG00000277486, ENSG00000277490, ENSG00000277496, ENSG00000277502, ENSG00000277509, ENSG00000277511, ENSG00000277513, ENSG00000277524, ENSG00000277527, ENSG00000277542, ENSG00000277553, ENSG00000277563,
ENSG00000277565, ENSG00000277568, ENSG00000277572, ENSG00000277576, ENSG00000277577, ENSG00000277583, ENSG00000277598, ENSG00000277599, ENSG00000277602, ENSG00000277640, ENSG00000277653, ENSG00000277689, ENSG00000277708, ENSG00000277715, ENSG00000277718, ENSG00000277732, ENSG00000277755, ENSG00000277757, ENSG00000277782, ENSG00000277795, ENSG00000277809, ENSG00000277826, ENSG00000277828, ENSG00000277830, ENSG00000277831,
ENSG00000277907, ENSG00000277916, ENSG00000277922, ENSG00000277957, ENSG00000277966, ENSG00000277967, ENSG00000277971, ENSG00000277973, ENSG00000277981, ENSG00000277986, ENSG00000277994, ENSG00000278004, ENSG00000278013, ENSG00000278020, ENSG00000278029, ENSG00000278039, ENSG00000278040, ENSG00000278041, ENSG00000278045, ENSG00000278050, ENSG00000278077, ENSG00000278102, ENSG00000278104, ENSG00000278130, ENSG00000278144,
ENSG00000278151, ENSG00000278181, ENSG00000278193, ENSG00000278200, ENSG00000278206, ENSG00000278217, ENSG00000278218, ENSG00000278236, ENSG00000278275, ENSG00000278287, ENSG00000278305, ENSG00000278319, ENSG00000278324, ENSG00000278330, ENSG00000278332, ENSG00000278334, ENSG00000278337, ENSG00000278382, ENSG00000278388, ENSG00000278400, ENSG00000278404, ENSG00000278413, ENSG00000278441, ENSG00000278446, ENSG00000278451,
ENSG00000278454, ENSG00000278477, ENSG00000278484, ENSG00000278498, ENSG00000278513, ENSG00000278572, ENSG00000278586, ENSG00000278589, ENSG00000278593, ENSG00000278621, ENSG00000278647, ENSG00000278650, ENSG00000278667, ENSG00000278678, ENSG00000278684, ENSG00000278694, ENSG00000278708, ENSG00000278736, ENSG00000278745, ENSG00000278773, ENSG00000278778, ENSG00000278797, ENSG00000278802, ENSG00000278813, ENSG00000278822,
ENSG00000278861, ENSG00000278862, ENSG00000278863, ENSG00000278864, ENSG00000278865, ENSG00000278866, ENSG00000278874, ENSG00000278875, ENSG00000278880, ENSG00000278881, ENSG00000278883, ENSG00000278891, ENSG00000278893, ENSG00000278896, ENSG00000278898, ENSG00000278901, ENSG00000278905, ENSG00000278908, ENSG00000278909, ENSG00000278911, ENSG00000278914, ENSG00000278918, ENSG00000278922, ENSG00000278926, ENSG00000278928,
ENSG00000278929, ENSG00000278934, ENSG00000278938, ENSG00000278939, ENSG00000278942, ENSG00000278945, ENSG00000278951, ENSG00000278952, ENSG00000278953, ENSG00000278959, ENSG00000278962, ENSG00000278963, ENSG00000278964, ENSG00000278966, ENSG00000278967, ENSG00000278969, ENSG00000278971, ENSG00000278972, ENSG00000278973, ENSG00000278979, ENSG00000278982, ENSG00000278983, ENSG00000278986, ENSG00000278987, ENSG00000278989,
ENSG00000278993, ENSG00000278997, ENSG00000278998, ENSG00000278999, ENSG00000279001, ENSG00000279002, ENSG00000279005, ENSG00000279007, ENSG00000279010, ENSG00000279013, ENSG00000279014, ENSG00000279016, ENSG00000279017, ENSG00000279019, ENSG00000279022, ENSG00000279023, ENSG00000279024, ENSG00000279029, ENSG00000279030, ENSG00000279031, ENSG00000279032, ENSG00000279033, ENSG00000279035, ENSG00000279036, ENSG00000279040,
ENSG00000279043, ENSG00000279044, ENSG00000279046, ENSG00000279048, ENSG00000279056, ENSG00000279059, ENSG00000279065, ENSG00000279066, ENSG00000279069, ENSG00000279071, ENSG00000279074, ENSG00000279075, ENSG00000279076, ENSG00000279077, ENSG00000279082, ENSG00000279086, ENSG00000279089, ENSG00000279090, ENSG00000279093, ENSG00000279095, ENSG00000279098, ENSG00000279100, ENSG00000279103, ENSG00000279106, ENSG00000279108,
ENSG00000279109, ENSG00000279113, ENSG00000279114, ENSG00000279117, ENSG00000279119, ENSG00000279121, ENSG00000279122, ENSG00000279123, ENSG00000279125, ENSG00000279126, ENSG00000279127, ENSG00000279129, ENSG00000279133, ENSG00000279135, ENSG00000279137, ENSG00000279138, ENSG00000279140, ENSG00000279143, ENSG00000279144, ENSG00000279146, ENSG00000279152, ENSG00000279153, ENSG00000279154, ENSG00000279155, ENSG00000279160,
ENSG00000279161, ENSG00000279162, ENSG00000279164, ENSG00000279165, ENSG00000279166, ENSG00000279171, ENSG00000279174, ENSG00000279176, ENSG00000279179, ENSG00000279181, ENSG00000279184, ENSG00000279187, ENSG00000279196, ENSG00000279197, ENSG00000279198, ENSG00000279204, ENSG00000279205, ENSG00000279209, ENSG00000279212, ENSG00000279218, ENSG00000279227, ENSG00000279229, ENSG00000279230, ENSG00000279235, ENSG00000279243,
ENSG00000279248, ENSG00000279250, ENSG00000279253, ENSG00000279254, ENSG00000279257, ENSG00000279259, ENSG00000279262, ENSG00000279264, ENSG00000279265, ENSG00000279266, ENSG00000279271, ENSG00000279275, ENSG00000279277, ENSG00000279281, ENSG00000279283, ENSG00000279284, ENSG00000279286, ENSG00000279288, ENSG00000279289, ENSG00000279295, ENSG00000279296, ENSG00000279299, ENSG00000279300, ENSG00000279302, ENSG00000279306,
ENSG00000279319, ENSG00000279320, ENSG00000279322, ENSG00000279326, ENSG00000279329, ENSG00000279332, ENSG00000279334, ENSG00000279339, ENSG00000279340, ENSG00000279341, ENSG00000279344, ENSG00000279347, ENSG00000279348, ENSG00000279349, ENSG00000279354, ENSG00000279357, ENSG00000279358, ENSG00000279360, ENSG00000279361, ENSG00000279362, ENSG00000279363, ENSG00000279365, ENSG00000279366, ENSG00000279367, ENSG00000279368,
ENSG00000279369, ENSG00000279370, ENSG00000279372, ENSG00000279374, ENSG00000279376, ENSG00000279379, ENSG00000279390, ENSG00000279391, ENSG00000279393, ENSG00000279394, ENSG00000279396, ENSG00000279397, ENSG00000279398, ENSG00000279399, ENSG00000279403, ENSG00000279404, ENSG00000279405, ENSG00000279407, ENSG00000279410, ENSG00000279411, ENSG00000279412, ENSG00000279416, ENSG00000279420, ENSG00000279422, ENSG00000279423,
ENSG00000279427, ENSG00000279428, ENSG00000279429, ENSG00000279430, ENSG00000279431, ENSG00000279433, ENSG00000279434, ENSG00000279443, ENSG00000279446, ENSG00000279447, ENSG00000279450, ENSG00000279453, ENSG00000279454, ENSG00000279459, ENSG00000279462, ENSG00000279469, ENSG00000279472, ENSG00000279473, ENSG00000279474, ENSG00000279476, ENSG00000279478, ENSG00000279482, ENSG00000279483, ENSG00000279488, ENSG00000279489,
ENSG00000279490, ENSG00000279491, ENSG00000279498, ENSG00000279499, ENSG00000279504, ENSG00000279505, ENSG00000279507, ENSG00000279512, ENSG00000279519, ENSG00000279520, ENSG00000279521, ENSG00000279523, ENSG00000279524, ENSG00000279525, ENSG00000279527, ENSG00000279528, ENSG00000279530, ENSG00000279532, ENSG00000279536, ENSG00000279537, ENSG00000279539, ENSG00000279541, ENSG00000279542, ENSG00000279544, ENSG00000279549,
ENSG00000279550, ENSG00000279554, ENSG00000279562, ENSG00000279567, ENSG00000279569, ENSG00000279570, ENSG00000279573, ENSG00000279575, ENSG00000279576, ENSG00000279581, ENSG00000279583, ENSG00000279584, ENSG00000279588, ENSG00000279590, ENSG00000279591, ENSG00000279592, ENSG00000279594, ENSG00000279598, ENSG00000279599, ENSG00000279600, ENSG00000279601, ENSG00000279602, ENSG00000279605, ENSG00000279606, ENSG00000279608,
ENSG00000279609, ENSG00000279610, ENSG00000279611, ENSG00000279613, ENSG00000279616, ENSG00000279617, ENSG00000279619, ENSG00000279620, ENSG00000279628, ENSG00000279629, ENSG00000279631, ENSG00000279632, ENSG00000279635, ENSG00000279637, ENSG00000279641, ENSG00000279646, ENSG00000279648, ENSG00000279649, ENSG00000279650, ENSG00000279653, ENSG00000279654, ENSG00000279655, ENSG00000279656, ENSG00000279657, ENSG00000279660,
ENSG00000279662, ENSG00000279663, ENSG00000279664, ENSG00000279666, ENSG00000279667, ENSG00000279672, ENSG00000279673, ENSG00000279675, ENSG00000279684, ENSG00000279686, ENSG00000279689, ENSG00000279691, ENSG00000279692, ENSG00000279693, ENSG00000279697, ENSG00000279699, ENSG00000279704, ENSG00000279705, ENSG00000279707, ENSG00000279708, ENSG00000279711, ENSG00000279713, ENSG00000279715, ENSG00000279716, ENSG00000279719,
ENSG00000279721, ENSG00000279722, ENSG00000279724, ENSG00000279725, ENSG00000279733, ENSG00000279737, ENSG00000279741, ENSG00000279742, ENSG00000279744, ENSG00000279748, ENSG00000279753, ENSG00000279756, ENSG00000279758, ENSG00000279764, ENSG00000279766, ENSG00000279767, ENSG00000279768, ENSG00000279772, ENSG00000279775, ENSG00000279777, ENSG00000279781, ENSG00000279785, ENSG00000279786, ENSG00000279790, ENSG00000279791,
ENSG00000279796, ENSG00000279798, ENSG00000279799, ENSG00000279803, ENSG00000279805, ENSG00000279809, ENSG00000279811, ENSG00000279814, ENSG00000279815, ENSG00000279818, ENSG00000279819, ENSG00000279821, ENSG00000279827, ENSG00000279834, ENSG00000279835, ENSG00000279839, ENSG00000279840, ENSG00000279845, ENSG00000279846, ENSG00000279853, ENSG00000279858, ENSG00000279859, ENSG00000279860, ENSG00000279863, ENSG00000279865,
ENSG00000279869, ENSG00000279876, ENSG00000279877, ENSG00000279878, ENSG00000279879, ENSG00000279880, ENSG00000279884, ENSG00000279885, ENSG00000279886, ENSG00000279892, ENSG00000279901, ENSG00000279904, ENSG00000279905, ENSG00000279906, ENSG00000279907, ENSG00000279908, ENSG00000279909, ENSG00000279910, ENSG00000279913, ENSG00000279916, ENSG00000279918, ENSG00000279919, ENSG00000279925, ENSG00000279926, ENSG00000279930,
ENSG00000279931, ENSG00000279935, ENSG00000279939, ENSG00000279940, ENSG00000279945, ENSG00000279946, ENSG00000279951, ENSG00000279958, ENSG00000279959, ENSG00000279962, ENSG00000279963, ENSG00000279964, ENSG00000279977, ENSG00000279983, ENSG00000279986, ENSG00000279988, ENSG00000279992, ENSG00000279993, ENSG00000279994, ENSG00000279995, ENSG00000279996, ENSG00000280000, ENSG00000280002, ENSG00000280003, ENSG00000280010,
ENSG00000280014, ENSG00000280015, ENSG00000280020, ENSG00000280022, ENSG00000280027, ENSG00000280028, ENSG00000280032, ENSG00000280035, ENSG00000280040, ENSG00000280042, ENSG00000280046, ENSG00000280048, ENSG00000280049, ENSG00000280053, ENSG00000280057, ENSG00000280059, ENSG00000280061, ENSG00000280067, ENSG00000280068, ENSG00000280082, ENSG00000280088, ENSG00000280091, ENSG00000280092, ENSG00000280096, ENSG00000280098,
ENSG00000280099, ENSG00000280104, ENSG00000280105, ENSG00000280110, ENSG00000280113, ENSG00000280117, ENSG00000280120, ENSG00000280121, ENSG00000280122, ENSG00000280127, ENSG00000280129, ENSG00000280131, ENSG00000280132, ENSG00000280134, ENSG00000280135, ENSG00000280137, ENSG00000280138, ENSG00000280139, ENSG00000280140, ENSG00000280144, ENSG00000280149, ENSG00000280151, ENSG00000280152, ENSG00000280153, ENSG00000280154,
ENSG00000280155, ENSG00000280156, ENSG00000280157, ENSG00000280158, ENSG00000280161, ENSG00000280163, ENSG00000280166, ENSG00000280167, ENSG00000280170, ENSG00000280173, ENSG00000280177, ENSG00000280178, ENSG00000280180, ENSG00000280181, ENSG00000280182, ENSG00000280183, ENSG00000280184, ENSG00000280185, ENSG00000280186, ENSG00000280187, ENSG00000280188, ENSG00000280190, ENSG00000280194, ENSG00000280196, ENSG00000280205,
ENSG00000280211, ENSG00000280212, ENSG00000280214, ENSG00000280215, ENSG00000280216, ENSG00000280219, ENSG00000280220, ENSG00000280221, ENSG00000280229, ENSG00000280231, ENSG00000280232, ENSG00000280233, ENSG00000280239, ENSG00000280240, ENSG00000280241, ENSG00000280242, ENSG00000280245, ENSG00000280247, ENSG00000280248, ENSG00000280252, ENSG00000280254, ENSG00000280260, ENSG00000280261, ENSG00000280262, ENSG00000280264,
ENSG00000280265, ENSG00000280266, ENSG00000280268, ENSG00000280269, ENSG00000280270, ENSG00000280276, ENSG00000280277, ENSG00000280280, ENSG00000280282, ENSG00000280284, ENSG00000280285, ENSG00000280294, ENSG00000280298, ENSG00000280302, ENSG00000280303, ENSG00000280304, ENSG00000280307, ENSG00000280309, ENSG00000280311, ENSG00000280312, ENSG00000280316, ENSG00000280317, ENSG00000280321, ENSG00000280325, ENSG00000280326,
ENSG00000280327, ENSG00000280329, ENSG00000280331, ENSG00000280332, ENSG00000280333, ENSG00000280334, ENSG00000280335, ENSG00000280340, ENSG00000280344, ENSG00000280347, ENSG00000280349, ENSG00000280351, ENSG00000280359, ENSG00000280360, ENSG00000280363, ENSG00000280364, ENSG00000280365, ENSG00000280367, ENSG00000280368, ENSG00000280371, ENSG00000280373, ENSG00000280379, ENSG00000280385, ENSG00000280392, ENSG00000280397,
ENSG00000280400, ENSG00000280401, ENSG00000280406, ENSG00000280407, ENSG00000280414, ENSG00000280419, ENSG00000280420, ENSG00000280422, ENSG00000280426, ENSG00000280429, ENSG00000280430, ENSG00000280431, ENSG00000280439, ENSG00000280440, ENSG00000280444, ENSG00000280447, ENSG00000280449, ENSG00000280453, ENSG00000280454, ENSG00000280473, ENSG00000280485, ENSG00000280494, ENSG00000280530, ENSG00000280537, ENSG00000280550,
ENSG00000280571, ENSG00000280575, ENSG00000280603, ENSG00000280607, ENSG00000280649, ENSG00000280671, ENSG00000280683, ENSG00000280684, ENSG00000280711, ENSG00000280717, ENSG00000280734, ENSG00000280776, ENSG00000280778, ENSG00000280828, ENSG00000280850, ENSG00000280852, ENSG00000280890, ENSG00000280893, ENSG00000280916, ENSG00000280959, ENSG00000280987, ENSG00000280991, ENSG00000281008, ENSG00000281010, ENSG00000281039,
ENSG00000281112, ENSG00000281126, ENSG00000281162, ENSG00000281167, ENSG00000281205, ENSG00000281248, ENSG00000281267, ENSG00000281282, ENSG00000281311, ENSG00000281332, ENSG00000281348, ENSG00000281370, ENSG00000281446, ENSG00000281501, ENSG00000281523, ENSG00000281548, ENSG00000281571, ENSG00000281593, ENSG00000281613, ENSG00000281620, ENSG00000281635, ENSG00000281641, ENSG00000281655, ENSG00000281656, ENSG00000281657,
ENSG00000281676, ENSG00000281721, ENSG00000281760, ENSG00000281769, ENSG00000281772, ENSG00000281781, ENSG00000281808, ENSG00000281873, ENSG00000281881, ENSG00000281883, ENSG00000281937, ENSG00000281938, ENSG00000281974, ENSG00000282097, ENSG00000282111, ENSG00000282199, ENSG00000282218, ENSG00000282278, ENSG00000282381, ENSG00000282413, ENSG00000282432, ENSG00000282501, ENSG00000282502, ENSG00000282527, ENSG00000282599,
ENSG00000282682, ENSG00000282718, ENSG00000282728, ENSG00000282742, ENSG00000282827, ENSG00000282836, ENSG00000282840, ENSG00000282852, ENSG00000282864, ENSG00000282870, ENSG00000282885, ENSG00000282889, ENSG00000282897, ENSG00000282907, ENSG00000282933, ENSG00000282940, ENSG00000282943, ENSG00000282946, ENSG00000282950, ENSG00000282975, ENSG00000282978, ENSG00000282988, ENSG00000282989, ENSG00000282993, ENSG00000282995
